abnormal primitive urogenital sinus morphology
Mus musculus, Mouse Genome Informatics, Mammalian Phenotype annotations of single-gene genotypes

any structural anomaly of the ventral part of the cloaca remaining after septation of the rectum, which further develops into part of the bladder, part of the prostatic part of the male urethra and the urethra and vestibule in females

Identifier: MP:0010116
Synonyms: abnormal UGS morphology
Parent terms: is a abnormal embryonic cloaca morphology

Genes whose perturbation gives this phenotype (5):
- Nog (noggin): Nog<tm1Amc>/Nog<tm1Amc> PMID:18028901
- Fgf10 (fibroblast growth factor 10): Fgf10<tm1Wss>/Fgf10<tm1Wss> PMID:12941620
- Trp63 (transformation related protein 63): Trp63<tm2Brd>/Trp63<tm2Brd> PMID:17079275
- Cyp26a1 (cytochrome P450, family 26, subfamily a, polypeptide 1): Cyp26a1<tm1.1Ptk>/Cyp26a1<tm1.1Ptk> PMID:11157778
- Dact1 (dishevelled-binding antagonist of beta-catenin 1): Dact1<tm1Yegc>/Dact1<tm1Yegc> PMID:20145239
